Set: GOBP_CELLULAR_RESPONSE_TO_PROSTAGLANDIN_E_STIMULUS
Species: Homo sapiens
Database: MSigDB 2026.2.Hs, GO biological process
Description: cellular response to prostaglandin E stimulus
Exact source: GO:0071380

Members (13):
- TNFSF4 (TNF superfamily member 4)
- GNG2 (G protein subunit gamma 2)
- CCR7 (C-C motif chemokine receptor 7)
- CCL21 (C-C motif chemokine ligand 21)
- GNAS (GNAS complex locus)
- GNB1 (G protein subunit beta 1)
- CCL19 (C-C motif chemokine ligand 19)
- SFRP1 (secreted frizzled related protein 1)
- PTGER4 (prostaglandin E receptor 4)
- ADCY6 (adenylate cyclase 6)
- IGFBP7 (insulin like growth factor binding protein 7)
- PTGER2 (prostaglandin E receptor 2)
- AKAP8 (A-kinase anchoring protein 8)
